GO term: cell body
Species: Homo sapiens
Database: Gene Ontology annotations
Description: The portion of a cell bearing surface projections such as axons, dendrites, cilia, or flagella that includes the nucleus, but excludes all cell projections.
Identifier: GO:0044297
Synonyms: cell soma
Parent terms: is a cellular anatomical structure
Child terms with annotated genes: neuronal cell body (482); cell body membrane (31)
Aspect: cellular component
Further genes annotated only to more specific terms: 462
Evidence codes: IDA direct assay; IEA electronic annotation; ISS sequence or structural similarity

Genes annotated directly (21):
- CD200 (CD200 molecule): located in, IDA (part of spinal cord oligodendrocyte) PMID:19151626
- RPL28 (ribosomal protein L28): located in, IDA (part of neuroblast (sensu Vertebrata)) PMID:15121898
- STAU1 (staufen double-stranded RNA binding protein 1): located in, IDA (part of neuroblast (sensu Vertebrata)) PMID:15121898
- FYN (FYN proto-oncogene, Src family tyrosine kinase): located in, ISS (part of oligodendrocyte); IEA
- TUBB (tubulin beta class I): located in, IDA PMID:19567321
- RPS6 (ribosomal protein S6): located in, IDA (part of neuroblast (sensu Vertebrata)) PMID:15121898
- SLC2A13 (solute carrier family 2 member 13): located in, IDA (part of brain; part of hippocampal formation; part of brain; part of thalamic complex; part of brain) PMID:19607714; ISS; IEA
- ACTA2 (actin alpha 2, smooth muscle): located in, ISS (part of mesenchymal stem cell)
- APP (amyloid beta precursor protein): colocalizes with, IDA (part of glial cell; part of hippocampal formation; part of hippocampal neuron) PMID:25390368
- ACTG2 (actin gamma 2, smooth muscle): located in, ISS (part of mesenchymal stem cell)
- ACTA1 (actin alpha 1, skeletal muscle): located in, ISS (part of mesenchymal stem cell)
- SLC12A2 (solute carrier family 12 member 2): located in, ISS (part of astrocyte of the cerebral cortex; part of cerebral cortex)
- MAPT (microtubule associated protein tau): located in, IDA (part of hippocampal neuron) PMID:25620700; ISS (part of oligodendrocyte)
- ACTC1 (actin alpha cardiac muscle 1): located in, ISS (part of mesenchymal stem cell)
- PGRMC1 (progesterone receptor membrane component 1): located in, ISS (part of glial cell); IEA
- PINK1 (PTEN induced kinase 1): located in, IDA (part of neuron; part of brain; part of astrocyte; part of brain) PMID:16702191
- FCGR2B (Fc gamma receptor IIb): located in, ISS PMID:26683154
- KCNJ10 (potassium inwardly rectifying channel subfamily J member 10): located in, ISS (part of brain gray matter; part of astrocyte); IEA
- INSR (insulin receptor): colocalizes with, ISS (part of astrocyte) PMID:19406747
- P2RX4 (purinergic receptor P2X 4): located in, ISS (part of CA1 field of hippocampus; part of microglial cell)
- SLC1A2 (solute carrier family 1 member 2): located in, ISS (part of neocortex; part of astrocyte); ISS (part of brain gray matter; part of astrocyte); IEA

Genes annotated directly: located in, IEA (52):
- BPTF (bromodomain PHD finger transcription factor)
- IL6ST (interleukin 6 cytokine family signal transducer)
- GSK3B (glycogen synthase kinase 3 beta)
- CCT8 (chaperonin containing TCP1 subunit 8)
- RDH5 (retinol dehydrogenase 5)
- GNB3 (G protein subunit beta 3)
- PITPNM3 (PITPNM family member 3)
- HSPA1L (heat shock protein family A (Hsp70) member 1 like)
- GABRA5 (gamma-aminobutyric acid type A receptor subunit alpha5)
- TCP1 (t-complex 1)
- WDR47 (WD repeat domain 47)
- CD3E (CD3 epsilon subunit of T-cell receptor complex)
- CX3CL1 (C-X3-C motif chemokine ligand 1)
- PACRG (parkin coregulated)
- FADD (Fas associated via death domain)
- ZPBP2 (zona pellucida binding protein 2)
- GNG3 (G protein subunit gamma 3)
- TRPV2 (transient receptor potential cation channel subfamily V member 2)
- EPHA4 (EPH receptor A4)
- CASP8 (caspase 8)
- PLXND1 (plexin D1)
- RACK1 (receptor for activated C kinase 1)
- PARK7 (Parkinsonism associated deglycase)
- PTPN13 (protein tyrosine phosphatase non-receptor type 13)
- USP33 (ubiquitin specific peptidase 33)
- EVX1 (even-skipped homeobox 1)
- DISC1 (DISC1 scaffold protein)
- HDAC6 (histone deacetylase 6)
- CCT7 (chaperonin containing TCP1 subunit 7)
- MAP2 (microtubule associated protein 2)
- RPE65 (retinoid isomerohydrolase RPE65)
- MAPK8IP1 (mitogen-activated protein kinase 8 interacting protein 1)
- GNAI2 (G protein subunit alpha i2)
- GFAP (glial fibrillary acidic protein)
- RAB38 (RAB38, member RAS oncogene family)
- EPO (erythropoietin)
- BRAF (B-Raf proto-oncogene, serine/threonine kinase)
- GNAO1 (G protein subunit alpha o1)
- CCT5 (chaperonin containing TCP1 subunit 5)
- GNAZ (G protein subunit alpha z)
- CACNG4 (calcium voltage-gated channel auxiliary subunit gamma 4)
- CACYBP (calcyclin binding protein)
- ADORA1 (adenosine A1 receptor)
- NF2 (NF2, moesin-ezrin-radixin like (MERLIN) tumor suppressor)
- CCT2 (chaperonin containing TCP1 subunit 2)
- CCT4 (chaperonin containing TCP1 subunit 4)
- ACOT7 (acyl-CoA thioesterase 7)
- RLBP1 (retinaldehyde binding protein 1)
- NAXE (NAD(P)HX epimerase)
- CALB1 (calbindin 1)
- TACR1 (tachykinin receptor 1)
- CCT3 (chaperonin containing TCP1 subunit 3)

Genes annotated directly: located in, ISS (6):
CXADR KCNC2 MAPK8IP3 PITPNM1 PTK2B RNF157

Genes annotated directly: is active in, IEA (7):
- BLOC1S6 (biogenesis of lysosomal organelles complex 1 subunit 6)
- BMPR2 (bone morphogenetic protein receptor type 2)
- PIP4K2A (phosphatidylinositol-5-phosphate 4-kinase type 2 alpha)
- SCN11A (sodium voltage-gated channel alpha subunit 11)
- STK39 (serine/threonine kinase 39)
- SYN1 (synapsin I)
- WNK4 (WNK lysine deficient protein kinase 4)

Genes annotated directly: located in, ISS; IEA (7):
SYNDIG1, TMEM132E, DPYSL3, RNF112, STEEP1, RIT2, P2RY1

Complexes and other annotated entities (1):
- Amyloid-beta protein 42 oligomeric complex: colocalizes with, IDA (part of astrocyte; part of perinuclear region of cytoplasm; part of astrocyte; part of nuclear lumen) PMID:19406747; IDA (part of glial cell; part of hippocampal formation; part of hippocampal neuron) PMID:25390368
